Organism: Homo sapiens
Source: miEAA, SM2miR mature

microRNAs (1):
- hsa-miR-302b-3p

microRNA set: Epirubicin
